microRNA set: Cholesterol Metabolism
Species: Homo sapiens
Database: miEAA, TAM Function precursor

microRNAs (8):
hsa-mir-122, hsa-mir-33a, hsa-mir-33b, hsa-mir-486-1, hsa-mir-486-2, hsa-mir-92a-1, hsa-mir-92a-2, hsa-mir-98
